polyamine transport (GO:0015846)
Saccharomyces cerevisiae, YeastEnrichr library GO Biological Process 2018

Set type: genes annotated to a Gene Ontology biological process

Genes (11):
- DUR3 (Dur3p)
- GAP1 (amino acid permease GAP1)
- PTK1 (putative serine/threonine protein kinase PTK1)
- PTK2 (protein kinase PTK2)
- SAM3 (bifunctional polyamine/amino acid permease SAM3)
- TPO1 (polyamine transporter TPO1)
- TPO2 (spermine transporter)
- TPO3 (spermine transporter)
- TPO4 (Tpo4p)
- TPO5 (Tpo5p)
- UGA4 (Uga4p)
